Organism: Schizosaccharomyces pombe
Source: PomBase single-locus phenotype annotations

Genes whose perturbation gives this phenotype (3):
- mfr1 (ubiquitin ligase Mfr1): mfr1delta (deletion, microscopy) PMID:11493649
- psy1 (plasma membrane SNARE Psy1): psy1-S1 (amino_acid_mutation, Not assayed or wild type, microscopy) PMID:19202289
- spo14 (GDP/GTP exchange factor Spo14): spo14-B221 (nucleotide_mutation, Not assayed or wild type, microscopy) PMID:12631727

Phenotype: normal meiotic spindle pole body morphology during meiosis II
A physical cellular phenotype in which the size, shape, or structure of the spindle pole body is normal (i.e. indistinguishable from wild type) during the second meiotic nuclear division.
Identifier: FYPO:0003905
Synonyms: normal meiotic SPB morphology during meiosis II; normal spindle pole body morphology during meiosis II; normal spindle pole body morphology during second meiotic nuclear division
Parent terms: is a normal subcellular component during vegetative growth
